# MMM1

Organism: Saccharomyces cerevisiae
Source: YeastEnrichr library PPI Hubs BioGRID 2018
Set type: interaction partners of the named gene

Genes (53):
- RAD52 (recombinase RAD52)
- PET9 (ADP/ATP carrier protein PET9)
- MSH2 (mismatch repair ATPase MSH2)
- SPT10 (Spt10p)
- HXT1 (hexose transporter HXT1)
- MDM10 (Mdm10p)
- TPO5 (Tpo5p)
- FBA1 (fructose-bisphosphate aldolase FBA1)
- ENO2 (phosphopyruvate hydratase ENO2)
- MDM12 (ERMES complex subunit MDM12)
- MPT5 (Mpt5p)
- ERG11 (sterol 14-demethylase)
- TDH3 (glyceraldehyde-3-phosphate dehydrogenase (phosphorylating) TDH3)
- DHH1 (DExD/H-box ATP-dependent RNA helicase DHH1)
- MGM101 (Mgm101p)
- ADH1 (alcohol dehydrogenase ADH1)
- TOM7 (Tom7p)
- RFA1 (replication factor A subunit protein RFA1)
- PDC1 (indolepyruvate decarboxylase 1)
- ENO1 (phosphopyruvate hydratase ENO1)
- SSA1 (Hsp70 family ATPase SSA1)
- KGD1 (alpha-ketoglutarate dehydrogenase KGD1)
- ERG6 (sterol 24-C-methyltransferase)
- LAM6 (Lam6p)
- CDC48 (AAA family ATPase CDC48)
- MMM1 (ERMES complex subunit MMM1)
- KAR2 (Hsp70 family ATPase KAR2)
- TOM71 (protein channel TOM71)
- FKS1 (1,3-beta-D-glucan synthase)
- SSB1 (Hsp70 family ATPase SSB1)
- MAM33 (Mam33p)
- ELO3 (fatty acid elongase ELO3)
- SSA2 (Hsp70 family chaperone SSA2)
- MDM34 (ERMES complex subunit MDM34)
- PHO84 (phosphate transporter PHO84)
- SSB2 (Hsp70 family ATPase SSB2)
- POR1 (porin POR1)
- VTC1 (Vtc1p)
- CCR4 (CCR4-NOT core exoribonuclease subunit CCR4)
- MSH3 (mismatch repair protein MSH3)
- BFR1 (Bfr1p)
- RIM1 (Rim1p)
- VMA2 (H(+)-transporting V1 sector ATPase subunit B)
- GEM1 (ERMES complex Ca(2+)-binding regulatory GTPase GEM1)
- MYO2 (myosin 2)
- ELO2 (fatty acid elongase ELO2)
- MSH6 (mismatch repair ATPase MSH6)
- RFA3 (Rfa3p)
- MSC7 (meiotic recombination directing protein)
- SND3 (Snd3p)
- SSA3 (Hsp70 family ATPase SSA3)
- PBN1 (Pbn1p)
- HXT3 (hexose transporter HXT3)
